Organism: Candida parapsilosis CDC317
Source: Gene Ontology annotations
Aspect: molecular function
Evidence codes: IEA electronic annotation

Genes annotated directly (1):
- CPAR2_303490 (peptide alpha-N-acetyltransferase complex A subunit): enables, IEA

GO term: acetyltransferase activator activity
Binds to and increases the activity of an acetyltransferase, an enzyme which catalyzes the transfer of an acetyl group to an acceptor molecule.
Identifier: GO:0010698
Synonyms: acetyltransferase stimulator activity
Parent terms: is a enzyme activator activity
